GO term: tRNA C3-cytosine methylation
Species: Rattus norvegicus
Database: Gene Ontology annotations
Description: The process whereby a cytosine in a tRNA is methylated at position 3 of the cytosine.
Identifier: GO:0106217
Parent terms: is a tRNA methylation
Aspect: biological process
Evidence codes: IBA biological aspect of ancestor; IEA electronic annotation; ISO sequence orthology; ISS sequence or structural similarity

Genes annotated directly (4):
- Dalrd3 (DALR anticodon binding domain containing 3): involved in, ISS; IBA; IEA; ISO
- Mettl6 (methyltransferase 6, tRNA N3-cytidine): involved in, IEA; ISO
- Mettl8 (methyltransferase 8, tRNA N3-cytidine): involved in, ISO
- Sars1 (seryl-tRNA synthetase 1): involved in, ISO
